# cementum mineralization

Organism: Bos taurus
Source: Gene Ontology annotations
Aspect: biological process
Evidence codes: IEA electronic annotation

The process in which calcium salts, mainly carbonated hydroxyapatite, are deposited into the initial acellular cementum.

Genes annotated directly (1):
- ANKH (ANKH inorganic pyrophosphate transport regulator): involved in, IEA

Identifier: GO:0071529
Parent terms: is a tooth mineralization
